Organism: Gallus gallus
Source: Gene Ontology annotations
Aspect: molecular function
Evidence codes: IEA electronic annotation

Genes annotated directly (3):
- MED1 (mediator complex subunit 1): enables, IEA
- RXRA (retinoid X receptor alpha): enables, IEA
- PROX1 (prospero homeobox 1): enables, IEA

GO term: LBD domain binding
Binding to a protein's ligand binding domain (LBD) domain, found in nuclear receptors. In general, the LBDs consist of three layers comprised of twelve alpha-helices and several beta-strands that are organized around a lipophilic ligand-binding pocket.
Identifier: GO:0050693
Synonyms: ligand binding domain binding
Parent terms: is a protein domain specific binding
